Gene list: ZNF385C human tf ARCHS4 coexpression
Species: Homo sapiens
Database: Enrichr library ARCHS4 TFs Coexp
Set type: genes whose expression correlates most with the named gene across public RNA-seq samples
Resource: http://amp.pharm.mssm.edu/archs4

Genes (299):
TMEM116, UQCRBP1, FAM228B, PDE4C, MAST1, SLFN12L, SLC36A3, CCNB3P1, CCDC30, IZUMO1, MCF2L2, ZNF333, PCDHB1, EFCAB3, RP1-76C18.1, CTD-2554C21.2, ZNF471, MEIOC, TMEM239, ZC3H11D, C12orf60, CTC-281F24.3, PCDHGA6, FBXL18, OPRM1,
RPL12P38, PXMP4, ZNF382, SMIM18, PDP2, CYB5R5, PKD1L2, OLA1P3, CA5A, CFAP74, C12orf76, INAFM1, RP11-74M13.4, TBC1D24, EFCAB6, SCLY, MYLK3, ZBTB8A, CYSLTR1, AP1S3, SLC14A2, OPA3, RNFT2, BNIP3P28, RIMS2,
AC073065.3, STK33, ZNF835, CTB-134H23.3, KIR3DX1, BCL2L14, OR2D3, PRSS27, TRMT10B, TOGARAM2, PGBD4, KCTD19, EIF5AL1, LHFPL5, RP11-111M22.2, ZDHHC15, PRKCG, ZNF793, GTF2IRD2, LRMDA, TMEM212, GPC2, CCDC122, XPNPEP3, NPAP1,
STPG1, OR7D2, RP11-749H20.3, TCAF2, TRPV1, SPMIP5, CATSPER2, SLC2A11, NUGGC, HNRNPA1P54, CSTPP1, ASPA, INO80C, SLC30A2, AIG1, KIF6, LINC02898, CHST12, HYKK, EFCAB12, FER1L5, RPS3AP42, RP11-124L9.2, WDPCP, RP3-393E18.1,
USP4, RP11-726G1.1, TMEM191C, SPATA31A7, RP1-274L7.4, TMEM213, RP11-804M7.1, WTIP, CHRNA7, RP11-536C10.3, IZUMO2, ERCC4, EPPIN, CSTL1, RP4-631H13.5, FOXL2NB, SMDT1, RPL3P13, CCDC144A, EFCAB5, EPB41L4A, ACOXL, AP4S1, TEX35, LINC02210,
MTPAP, EML6, LRRC74B, GTF2IP12, C2orf81, TRIM69, PPP5D1P, RP11-617J18.1, PPIAL4G, CATSPERG, GYG2P1, TSLIG3C, ZNF556, ZNF891, LYPD5, TRAPPC5, PAQR7, STARD9, DNM1P46, PTGES3L, CATSPERB, TEX9, SPIRE2, AC007390.4, TMEM78,
GABRQ, FAM47E, HTN1, ZNF426, FOXD4L6, SPACA6, MROH7, SLC66A1, C4orf36, CYP27C1, AL353898.1, ZNF99, KCNK6, GSG1, PCDHA9, GNRHR2, SYNE4, CRX, HYPK, CFAP69, CCDC158, RILPL1, DLEU1, C5AR2, RP11-286N22.8,
RP11-484L7.2, FBXO24, RP11-526A4.1, CTD-2521M24.4, SPINK9, FAM153CP, C1orf167, SLC35E3, AL023806.1, PRR19, GADL1, CRYBB2P1, AC008132.13, FAM221A, ZBTB25, RGPD5, SUZ12P1, FAM86B3P, GALR1, CATIP, PCDHGA8, CFAP97D1, ZNF814, ZNF969P, FHAD1,
YWHAQP5, TPH2, MYCBPAP, AC017078.1, AKR1B15, RP11-158N24.1, NPIPB4, ASB18, ZNF674, WDR97, WHAMMP3, LRRC36, MORN3, CCDC90B, MRPS17P1, KCNG4, TMEM145, NPFFR1, INTU, GGNBP1, ZNF785, ABCB9, BTBD19, RP11-169L17.3, GSTO2,
CCDC169, RP13-585F24.1, FAM153B, ZNF568, PCBD2, MSANTD1, ZNF562, STMND1, SFXN2, RP5-1000K24.2, MAS1, F2RL3, P2RX5-TAX1BP3, ACOT11, RP11-515E23.1, TMPRSS11BNL, SEPTIN7P2, AGBL4, LDHAL6CP, TRIM73, HCAR1, TMEM192, TTC7B, RP11-153M7.3, GARIN2,
CFAP92, SERAC1, RP3-449O17.1, ASB3, ADGRD2, CHST6, WDR73, ZBTB8B, POLR1HASP, ZNF665, KCNV1, GLIPR1L2, RP11-586D19.1, NEK8, RAD51D, SH2D3A, AC156455.2, HINFP, ABCA9, SLC9A4, MAB21L3, XKR5, ATP1A4, TPTE2P2, KIAA2012,
MTRFR, C2orf92, RPL23AP53, EFCAB11, GTF2IP7, CCDC180, ZNF713, ZNF347, MYO15A, PDCD6IPP2, ZNF716, RP11-307A17.2, ADAM29, ACKR2, USHBP1, DCDC1, RP5-1107A17.2, KCNJ5, TLCD2, SPATA6L, ADAMTSL3, FFAR4, SLC44A3-AS1, RP11-455G16.1
